# hypogonadotropic hypogonadism 13 with or without anosmia

Organism: Homo sapiens
Source: Alliance of Genome Resources disease annotations
Evidence codes: IAGP association of genotype and phenotype; IEA electronic annotation

A hypogonadotropic hypogonadism that has material basis in homozygous mutation in the KISS1 gene on chromosome 1q32.

Associated genes (1):
- KISS1 (KiSS-1 metastasis suppressor): implicated via orthology, IEA based on Kiss1 (Mmu) | implicated, IAGP

Identifier: DOID:0090073
Synonyms: HH13; KISS1-RELATED CONDITION
Parent terms: is a autosomal recessive disease; is a hypogonadotropic hypogonadism; is a Olfaction Disorders
